Phenotype: auxotrophy: abnormal
Species: Nakaseomyces glabratus CBS 138
Database: Candida Genome Database phenotype annotations
Description: The inability of an organism to synthesize a specified organic compound required for its growth.

Genes whose perturbation gives this phenotype (1):
- TRX2 (thioredoxin TRX2): null, haploid, classical genetics, auxotrophic for methionine and cysteine PMID:37105080
